Organism: Mus musculus
Source: miEAA, miRTarBase mature

microRNAs (5):
- mmu-miR-466d-5p
- mmu-miR-466f-3p
- mmu-miR-466i-5p
- mmu-miR-466k
- mmu-miR-466l-5p

microRNA set: Greb1
